tRNA-dihydrouridine20a synthase activity
Rattus norvegicus, Gene Ontology annotations

Catalysis of the reaction: a 5,6-dihydrouracil20a in tRNA + NAD(P) = H+ + a uracil20a in tRNA + NAD(P)H.

Identifier: GO:0102266
Parent terms: is a tRNA dihydrouridine synthase activity
Aspect: molecular function
Evidence codes: IEA electronic annotation

Genes annotated directly (1):
- Dus4l (dihydrouridine synthase 4-like): enables, IEA
